# GW680191X

Organism: Homo sapiens
Source: DSigDB
Evidence: kinase inhibitor profiling, GSK panel

Targets (1):
- EGFR (epidermal growth factor receptor): 3.21% of control activity at 0.1uM; 8.3% of control activity at 0.1uM; 2.35% of control activity at 1uM; 14.57% of control activity at 1uM
